Organism: Xenopus tropicalis
Source: Alliance of Genome Resources disease annotations
Evidence codes: IEA electronic annotation

Associated genes (1):
- fkbp14 (FKBP prolyl isomerase 14): implicated via orthology, IEA based on FKBP14 (Hsa)

Disease: Ehlers-Danlos syndrome kyphoscoliotic type 2
An Ehlers-Danlos syndrome that is characterized by severe muscle hypotonia at birth, progressive scoliosis, joint hypermobility, hyperelastic skin, myopathy, sensorineural hearing impairment, and normal pyridinoline excretion in urine and that has material basis in homozygous or compound heterozygous mutation in the FKBP14 gene on chromosome 7p15.
Identifier: DOID:0080735
Synonyms: EDSKMH; EDSKSCL2; Ehlers-Danlos syndrome with progressive kyphoscoliosis, myopathy, and hearing loss
Parent terms: is a autosomal recessive disease; is a muscular disease; is a Ehlers-Danlos syndrome; is a Hearing Loss; is a Kyphoscoliosis
